Organism: Drosophila melanogaster
Source: Alliance of Genome Resources disease annotations
Evidence codes: IEA electronic annotation

Associated genes (1):
- tctn (tectonic): implicated via orthology, IEA based on TCTN3 (Hsa)

Disease: orofaciodigital syndrome IV
An orofaciodigital syndrome that is characterized by dysmorphic facies, the development of harmartomas of the tongue, polydactyly and limb dysplasia, has material basis in autosomal recessive inheritance of mutations in the TCTN3 gene.
Identifier: DOID:0060374
Synonyms: Baraitser-Burn syndrome; Mohr-Majewski Syndrome; OFD4; OFDS IV; OFD Syndrome, Baraitser-Burn Type; OFD syndrome with tibial defects
Parent terms: is a autosomal recessive disease; is a orofaciodigital syndrome
